Leber congenital amaurosis 10
Rattus norvegicus, Alliance of Genome Resources disease annotations

A Leber congenital amaurosis that is characterized by severe infantile-onset cone-rod dystrophy with high hyperopia and severe ERG abnormalities and has material basis in mutation in the CEP290 gene on chromosome 12q21.32.

Identifier: DOID:0110291
Synonyms: LCA10
Parent terms: is a monogenic disease; is a Leber congenital amaurosis
Evidence codes: IEA electronic annotation

Associated genes (1):
- Cep290 (centrosomal protein 290): implicated via orthology, IEA based on CEP290 (Hsa), Cep290 (Mmu)
